Organism: Homo sapiens
Source: ChEA3 tissue library, urinary
Content: genes co-expressed with the factor in samples of this tissue

Co-expressed genes (300):
H1-10 FGD1 FAM171A2 LRRC4B ZNF579 MLLT1 DVL2 CTXN1 UNK MTA1 SF1 PRR14 TBKBP1 ADGRL1 ATXN2L ZCCHC3 DCAF15 PIANP SF3A2 NLGN2 SSBP3 HOXD11 ATN1 RBM10 MAP2K7
PTMS HOXC4 SMARCA4 BTBD2 PIAS4 CNOT3 MAMSTR CTB-50L17.10 PELP1 BRSK1 EHMT2 SAMD11 CRTC1 MED25 FOXP4 MAGED4B PRKCSH PRR36 FZD2 RFX1 PTOV1 SSBP4 RANBP3 SIX5 CNTROB
SMARCB1 CEP131 SRRT BICRA GDI1 KHSRP CSNK1E ARHGAP39 TCF3 FBRSL1 SMO ZNF865 ILF3 SPINDOC ZNF580 FIZ1 PCED1A CBX8 PHF21B MDK CDK11B CSNK1G2 SMARCD1 CLASRP TRIM28
MEN1 ZNF503 ZBTB12 AKAP8L BCL7A C20orf96 SPSB4 MACROH2A2 HNRNPL XRCC1 TSC2 DBN1 ZC3H18 SMARCD3 MARCKSL1 ZMYM3 CARM1 STRN4 HNRNPA0 PLPPR3 EMILIN3 EBF4 CCHCR1 PTBP1 DXO
KDM2B HOXB9 SAMD1 TMEM201 HMG20B MAP2K2 CPSF1 ANKRD13B MEX3A ZNF467 HOXD10 OTUD5 SETD1A PBX2 DNM1 ERF TAB1 BRAT1 PLCG1 BAHCC1 BCL9 ZNF777 SCARF2 SART1 CBX2
PABPN1 ZNF362 COL26A1 FBRS SAFB WASHC1 REXO1 MED16 BCORL1 NELFA B4GALNT4 SRF TEAD2 CPSF7 AUTS2 LLGL1 PIK3R2 LMX1B ZNF768 PPP2R3B CIZ1 GOLGA2P7 HOXA5 NR2F1 INPPL1
CCDC74B IRF2BP1 FKBP10 ARHGAP33 CNTFR GIGYF1 FGF17 AC093838.4 U2AF2 DYRK1B GRIK5 ACIN1 C2CD4C ANO8 DPYSL4 SNRNP70 PRCC SMPD4 PCGF2 MEF2B UNCX YJU2B ISYNA1 FBXO10 TJAP1
RCOR2 BAG6 HNRNPD ZNF775 SYMPK MED24 WNK2 POLDIP3 SYNGAP1 H2AX RTN4R EFNB3 KMT5C PATZ1 GNB3 IGF2BP2 HTR6 GPR173 CCDC102A LTBP4 TGIF2 DOT1L MVB12A ZNF358 MAML1
HOXA3 SHC2 BAP1 HOXC5 BRD4 VARS2 ATAT1 HOXC6 POM121C SIN3B KIF7 HOXC10 PKDCC INTS15 PRKRIP1 AKAP17A CHTF18 PAX2 CIC PRAF2 PLEKHG2 NT5DC2 HOXD9 XAB2 ADAMTS13
USF2 STK25 NAT14 EIF3G RING1 FBN3 COL2A1 SULT4A1 PODXL2 WASH7P ROR2 ZNF384 TMEM39B GLI2 PTDSS2 ZNF444 SIX2 TMEM259 NME4 AC009336.19 KCNN1 RBM14 CDH20 HOXD4 ZDHHC8
APBA2 DLG4 ATXN7L2 CEP164 RTL5 TROAP KLHL17 RNF44 UBTF TLE1 TAF6 GTF2IRD1 FAM193B EVL UBALD1 SPPL2B PTPN23 GSK3A MAPK7 UTS2R SCNN1D ZNF787 RHOT2 WIZ ENTREP3
USP11 FUS ZNF48 SGTA KCNH2 NCKAP5L PCIF1 CTDNEP1 NAB2 CDT1 RADIL CLK2 GSE1 SNRPA MKS1 CCAR2 NRM PNMA1 RPL18A MIIP MAST2 RAVER1 EMID1 IP6K1 DTX3

Transcription factor: SOX12 (SRY-box transcription factor 12)
